Organism: Xenopus tropicalis
Source: Alliance of Genome Resources disease annotations
Evidence codes: IEA electronic annotation

Associated genes (1):
- slc39a7 (solute carrier family 39 member 7): implicated via orthology, IEA based on SLC39A7 (Hsa)

Disease: agammaglobulinemia 9
An agammaglobulinemia that is characterized by recurrent bacterial infections associated with agammaglobulinemia and absence of circulating B cells and that has material basis in homozygous or compound heterozygous mutation in the SLC39A7 gene on chromosome 6p21.
Identifier: DOID:0081141
Synonyms: Agammaglobulinemia 9, Autosomal Recessive; agammaglobulinemia, autosomal recessive, due to SLC39A7 defect; AGM9; SLC39A7-RELATED CONDITION
Parent terms: is a autosomal recessive disease; is a agammaglobulinemia
